Organism: Homo sapiens
Source: Harmonizome dataset GeneRIF Biological Term Annotations
Set type: biological term
Association: gene-biological term associations from literature-supported statements describing functions of genes
Measurement: association by literature curation

Genes (648):
ABCB1, ABCC2, ABCC8, ABCF1, ABCG2, ACO1, ACVRL1, ADAM10, ADAR, ADIPOQ, ADIPOR1, ADIPOR2, AFP, AGO1, AGO2, AGTR1, AICDA, AIFM1, AIRE, AKT1, ALB, AMPD2, ANO1, ANXA4, ANXA5,
APAF1, APC, APOA5, APOB, APOBEC3F, APOBEC3G, APP, AR, ASCL1, ASTL, ATF4, ATF5, ATP2C1, ATP5F1B, AURKA, BACE1, BAG1, BCAT1, BCL2, BCL3, BGN, BIRC2, BIRC3, BIRC5, BIRC7,
BMF, BMI1, BMPR2, BOLL, BRAF, BRCA1, BRCA2, BRD2, BST2, C9orf72, CA2, CALR, CAPN2, CAPRIN1, CASC3, CASP2, CASP3, CBS, CCL5, CCNB1, CCND1, CCND3, CCNE1, CD1A, CD36,
CDC73, CDH1, CDK1, CDK11B, CDK5, CDKN1A, CDKN1B, CDKN2A, CEBPA, CEBPB, CELF1, CELF2, CFL1, CFTR, CHAT, CHD3, CLCN5, CLRN1, CNBP, CNR1, COA3, COL1A1, COL1A2, COMT, CP,
CPE, CPEB1, CPEB3, CPEB4, CREM, CSDE1, CSF1, CSF2, CSK, CSNK1D, CSNK1E, CSNK2A1, CTIF, CTLA4, CTSL, CXCL8, CXCR3, CXCR4, CYBB, CYGB, CYP24A1, CYP2C8, CYP2D6, CYP2E1, DACH1,
DAZ1, DAZAP1, DCN, DDB2, DDIT4, DDX17, DDX20, DDX3X, DDX6, DEFB1, DHX29, DHX9, DICER1, DISC1, DKC1, DMD, DNMT1, DOHH, DRD2, DUSP1, DYSF, E2F1, E2F2, E2F3, EEF1A1,
EEF1B2, EEF1E1, EEF1G, EEF2, EGFR, EGLN1, EGR1, EIF1, EIF1AX, EIF1AY, EIF2A, EIF2AK1, EIF2AK2, EIF2AK3, EIF2AK4, EIF2B1, EIF2B4, EIF2B5, EIF2S1, EIF3A, EIF3B, EIF3C, EIF3E, EIF3F, EIF3G,
EIF3H, EIF3I, EIF3K, EIF3L, EIF3M, EIF4A1, EIF4A2, EIF4B, EIF4E, EIF4E2, EIF4EBP1, EIF4EBP2, EIF4ENIF1, EIF4G1, EIF4G2, EIF5, EIF5A, EIF5B, ELAC2, ELANE, ELAVL1, ELAVL4, ENC1, ENG, EPAS1,
ERBB2, ERCC1, ERN1, ERN2, ESR1, ESR2, ESRP1, ETF1, EZR, F3, F8, FASLG, FCAR, FEN1, FERMT1, FFAR1, FFAR3, FGF2, FGG, FMR1, FN1, FNDC5, FOXC2, FSHR, FTH1,
FTL, FTSJ1, FUBP1, FUS, FXR1, G3BP1, GATA1, GCH1, GCK, GCLC, GFM1, GJA1, GJB2, GLA, GOLIM4, GP1BB, GPR34, GRAP2, GRIA2, GRN, GSDMB, GSK3A, GSK3B, GSPT1, GSPT2,
GUCY1B2, GZMB, H4C1, HAMP, HBB, HCK, HDAC2, HDLBP, HIF1A, HLA-B, HLA-DRB1, HLCS, HLF, HMGCR, HMHB1, HNRNPA1, HNRNPA2B1, HNRNPC, HNRNPD, HNRNPK, HOXA9, HSD11B1, HSF1, HSP90AA1, HSPA4,
HSPA5, HTT, IDE, IDO1, IFIT1, IFITM3, IFNA2, IGBP1, IGF1R, IGF2, IGF2BP1, IGFBP3, IGHMBP2, IL10, IL17RD, IL18, IL1B, IL23R, IL3, IL6, IL7, ILF2, ILF3, ING4, INS,
IRAG1, IRF2, ISG15, ITGA6, ITGB1, ITGB4, JUN, JUNB, JUND, KARS1, KAT2B, KCNH2, KCNJ11, KCNK10, KCNK2, KHDRBS1, KIF11, KIT, KLF4, KNG1, KPNB1, KRAS, KRIT1, KRT18, KRT8,
LAMB3, LARP1, LARS2, LEF1, LHX3, LIG3, LIN28A, LIN28B, LMNA, LMNB1, LRRK2, LSM14A, LUZP6, MAD2L1, MALSU1, MAPK1, MAPK14, MAPK8, MAPKAP1, MAT1A, MATR3, MAVS, MC1R, MC3R, MCL1,
MCRS1, MDFIC, MDM2, MGC16025, MICA, MID1, MIF4GD, MIR103A1, MIR107, MIR10A, MIR10B, MIR122, MIR125A, MIR126, MIR130A, MIR140, MIR141, MIR143, MIR146A, MIR150, MIR155, MIR16-1, MIR181A1, MIR18A, MIR195,
MIR206, MIR20A, MIR21, MIR214, MIR221, MIR28, MIR506, MIR519B, MIR520C, MIR764, MIR93, MKKS, MKNK1, MLH1, MOG, MOV10, MRAP, MRI1, MRPL12, MRPS16, MSH2, MSI1, MTDH, MTFMT, MTG1,
MTG2, MTOR, MTPN, MTRF1, MTRF1L, MTRFR, MYC, MYO10, MYO7A, NANOS1, NCBP1, NCBP2, NCF2, NCK1, NCK2, NCR3, NDUFAF6, NFE2L2, NFE4, NFKB1, NFKBIL1, NFU1, NGDN, NLGN4Y, NME1,
NOL7, NOS2, NOVA1, NPM1, NPR2, NPTXR, NPW, NQO1, NR0B1, NR1I2, NR3C2, NREP, NUCLEOLIN, OCLN, ODC1, OGFOD1, OXT, PA2G4, PABPC1, PAIP1, PAK2, PAK4, PARG, PARN, PASK,
PATL1, PCBP1, PCBP2, PDCD4, PDGFA, PDIA2, PDPK1, PEG10, PEX6, PF4, PIM1, PIM2, PIPSL, PKD2, PKP1, PKP3, PLK1, POLDIP3, POLR2C, POLRMT, POU5F1, PPARD, PPARG, PPBP, PPM1G,
PPP1R15A, PPP1R15B, PRKAB1, PRKCB, PRKCD, PRKDC, PRMT5, PRNP, PRPS1L1, PSMA6, PTBP1, PTCD3, PTEN, PTGS1, PTGS2, PTHLH, PTPA, PTPN11, PTPRJ, PUM1, PUM2, PURA, PYM1, RACK1, RAF1,
RANBP2, RARB, RASA1, RB1, RBBP6, RBM3, RBM38, RBM4, RDX, RGS2, RHEB, RMND1, RNASEL, RND3, RNMT, RNPS1, ROPN1, RP2, RPAIN, RPL11, RPL18A, RPL19, RPLP1, RPLP2, RPS17,
RPS19, RPS3, RPS5, RPS6, RPS6KB1, RPS6KB2, RPTOR, SAMD4A, SCARB1, SCNN1G, SECISBP2, SFN, SFTPA1, SFTPA2, SGK1, SHANK1, SHMT1, SIRT1, SLBP, SLC18A3, SLC19A1, SLC4A2, SLC67A1-AS, SLC6A2, SMAD2,
SMN1, SMURF2, SNAI1, SOAT1, SOX10, SP3, SPHK1, SPP1, SPRED1, SRC, SRCIN1, SREBF1, SRSF1, SRSF2, SRSF3, SRSF5, SRSF6, SRSF9, SSB, STAT3, STAU1, STIM2, STRAP, STT3A, STUB1,
SYNCRIP, TAF15, TARBP2, TARDBP, TBL1Y, TBX21, TEAD1, TEAD3, TEAD4, TEK, TENT2, TERF2, TFDP2, TFPI, TFPI2, TGFB1, TGFBR2, TH, THBS1, THRB, TIA1, TIAL1, TIMP3, TLR2, TLR5,
TMEFF2, TMPRSS9, TNF, TNFSF10, TNFSF11, TOP2A, TP53, TP63, TPI1, TPX2, TRAF1, TRAP1, TRIM22, TRMT10C, TRMU, TRPV6, TSPY1, TST, TUBB3, TUFM, TXNRD1, TYMS, UBD, UBR5, UPF1,
UPF3A, VDR, VEGFA, VIM, WARS1, WNT16, WNT2B, WNT5A, WT1, WWP2, XBP1, XIAP, XPA, XPO1, XPO5, XRCC5, XRCC6, YARS1, YBX1, ZBTB16, ZBTB7A, ZFP36, ZIC1

Set: translation
The cellular metabolic process in which a protein is formed, using the sequence of a mature mRNA molecule to specify the sequence of amino acids in a polypeptide chain. Translation is mediated by the ribosome, and begins with the formation of a ternary complex between aminoacylated initiator methionine tRNA, GTP, and initiation factor 2, which subsequently associates with the small subunit of the ribosome and an mRNA. Translation ends with the release of a polypeptide chain from the ribosome. (Gene Ontology, GO_0006412)
